Compound: 4-Methylpyrazole
Species: Homo sapiens
Database: DSigDB
Evidence: ChEMBL activity

Targets (1):
- EHMT2 (euchromatic histone lysine methyltransferase 2): Potency 18887.6 nM
